Organism: Mus musculus
Source: Gene Ontology annotations
Aspect: cellular component
Evidence codes: IDA direct assay; IEA electronic annotation; ISO sequence orthology

Genes annotated directly (2):
- Cadm1 (cell adhesion molecule 1): located in, IDA (part of neuron) PMID:21482734
- Sptbn4 (spectrin beta, non-erythrocytic 4): located in, IDA PMID:18796539

Genes annotated directly: located in, ISO; IEA (5):
Penk, Srd5a2, Kcnj11, Htr2a, Ass1

Genes annotated directly: located in, ISO (4):
Asl, Crhr2, Srd5a1, Apc

GO term: cell body fiber
A neuron projection that is found in unipolar neurons and corresponds to the region between the cell body and the point at which the single projection branches.
Identifier: GO:0070852
Synonyms: cell body fibre
Parent terms: is a neuron projection
